# AADN04003222.1

Organism: Gallus gallus
Source: miEAA, miRBase Chromosomes precursor

microRNAs (1):
- gga-mir-7480-1
